# NEUROD6 (neuronal differentiation 6)

Organism: Homo sapiens
Source: ChEA3 tissue library, brain
Content: genes co-expressed with the factor in samples of this tissue

Co-expressed genes (300):
BCL11B, BCL11A, NFIA, NFIB, SLA, GPR12, NOL4, FOXG1, EPHA5, PDE1A, ADD2, ZFPM2, DAB1, ST18, TBR1, ST6GAL2, FEZF2, TUBA1A, CEP15, TCF4, XPR1, NUDT3, CNTNAP2, KCNQ3, PHACTR1,
AKT3, RUNX1T1, EFR3B, HEY1, MASP1, SERTAD4BP, ALPK1, THSD7A, ZEB2, EMX1, PPP1R17, SSBP2, KAT6B, DPYSL2, FSTL5, SEZ6, AMER2, H3-3B, PHIP, KIDINS220, CTTNBP2, NYAP2, SLC6A15, CYRIA, STMN1,
CAMKV, GRIA1, SLCO5A1, NEUROG2, DMRT3, NDST4, CCSER1, PRDM2, NEUROD1, LCOR, CELF2, GRIP1, LHX2, PUM2, MPPED2, MARCHF6, CALB2, MAP1B, SYNE2, TOB1, EIF4EP1, CCL4L2, SOX5, HECW1, PGAP1,
NBEA, GSTA4, SETBP1, CEP85L, EPHA7, RAB3D, EOMES, IRF2BP2, INSR, PLPPR1, CREB5, EZR, USP3, CCL4, FXYD6, KLF7, LRP8, ZBTB18, ELAVL4, TBC1D24, DACT1, CEP170, KIFAP3, LRRTM4, MYT1L,
ANKRD44, RPL12P24, ZNF286B, LRRC3B, BNIP3L, PAK5, TOP2B, ZNF292, KCNH7, NR2E1, GLCE, MLLT11, HDAC9, MYO5B, FOS, PAIP1P1, AKAP14, JAKMIP2, SNX27, PTPRO, MID1, TUBB, NEXMIF, SMAD9, SLC26A10P,
SPIRE1, SERTAD4, KLHL28, FAM78B, GRIA3, FOXN4, DDX5, NTS, PDIK1L, UNC79, IFIT5, SYT4, TP53BP1, SLC5A1, TIAM2, CTD-2554C21.2, RP3-509L4.3, RNF182, ASTN2, MATR3, AC013264.1, RP11-545E8.1, CSRP2, CORO2B, TMEM256P2,
ETNK1, GPR156, DCC, SGPL1, CDON, CHST10, TMEM196, PPIAP30, PALMD, SAXO6, CCSAP, NOL4L, EYS, MIR9-1HG, MSRA, NHLH2, SRGAP1, SLITRK1, PAPPA2, PAFAH1B2, NTRK3, RP11-1070B7.1, CLK1, NDST3, KMT2C,
OGA, FAT4, FNBP1L, PSMB5, THUMPD1, NELL2, TTC3, MARK1, SLC44A5, ELAPOR1, ST8SIA2, BICD1, ARL4D, ZNF638, ANKRD36C, GAPDHP66, ZNF135, EPHA4, MTF2, NLGN1, GAREM1, BZW2, RP11-1070B7.3, LRP12, PRKCA,
VN2R19P, RBM39, ZNF451, ZNF300, TMEM33, CASP2, ZNF663P, RP11-673C5.1, RP11-113D6.10, CPN2, NEDD4L, PPP2R2B, KBTBD6, BHLHE22, ZDHHC13, RRN3, AKAP13, YWHAZ, KMT2E, RP11-375A20.1, SOX11, SEMA3A, ERC1, RBM4, KIT,
RHCG, CKB, POLR2B, CRHR2, SULT1E1, ASXL3, WIPF3, RASGRP1, ZNF160, FXYD6P2, BTNL2, HEY2, ANKRD46, BACH2, FDFT1, RDH16, DDX3Y, ATAT1, IRGQ, STMN2, FZD8, ADCYAP1R1, PHLDA1, SLC25A27, EFNB2,
SOX4, VN1R40P, WDR47, GS1-164F24.1, INHBB, RIMKLB, RP11-708L7.7, SYT6, ACVR2A, THRAP3, TMEM108, RP1-76C18.1, ZPBP2, RP11-822E23.4, BEX2, MTCYBP24, SPEN, PPIP5K2, DMRTA2, RBFOX2, USP47, DNAJA1, STX7, GGNBP1, ZNF677,
AC018693.5, TIGD1, PTPN20CP, CCL3, TRIM2, AGO1, SHANK2, BCLAF1, AMN1, ST3GAL1, EIF4A2, SRSF10, RPAP2, RP11-231I13.2, LY6G5C, EPM2AIP1, RP11-109N23.5, MED13L, DIRAS3, CTB-14A14.1, FRK, SBNO1, CCND2, SGO1P1, AASDHPPT
